# HP_SUDDEN_EPISODIC_APNEA

Organism: Homo sapiens
Source: MSigDB 2026.2.Hs, Human Phenotype Ontology

Sudden episodic apnea. Recurrent bouts of sudden, severe apnea that may be life-threatening. [https://orcid.org/0000-0002-0736-9199]

Members (10):
CHAT, SLC39A8, CHRNE, SMC1A, CDKL5, SLC25A20, MECP2, NTNG1, GABBR2, FARS2

Exact source: HP:0002882
